Organism: Homo sapiens
Source: Harmonizome dataset GO Biological Process Annotations 2025
Set type: biological process
Association: gene-biological process associations from curated gene annotations
Measurement: association by literature curation

Genes (21):
- ARF1 (ARF GTPase 1)
- ARFIP1 (ARF interacting protein 1)
- ARFIP2 (ARF interacting protein 2)
- ARPIN-AP3S2 (ARPIN-AP3S2 readthrough)
- CARMIL1 (capping protein regulator and myosin 1 linker 1)
- CARMIL2 (capping protein regulator and myosin 1 linker 2)
- CARMIL3 (capping protein regulator and myosin 1 linker 3)
- CORO1A (coronin 1A)
- CORO1B (coronin 1B)
- GSN (gelsolin)
- PICK1 (protein interacting with PRKCA 1)
- RNASEH1 (ribonuclease H1)
- SCIN (scinderin)
- VIL1 (villin 1)
- WASHC1 (WASH complex subunit 1)
- WASHC2A (WASH complex subunit 2A)
- WASHC2C (WASH complex subunit 2C)
- WASHC3 (WASH complex subunit 3)
- WASHC4 (WASH complex subunit 4)
- WASHC5 (WASH complex subunit 5)
- WHAMM (WASP homolog associated with actin, golgi membranes and microtubules)

Set: regulation of actin nucleation
Any process that modulates the frequency, rate or extent of actin nucleation, the initial step in the formation of an actin filament in which actin monomers combine to form a new filament. (Gene Ontology, GO_0051125)
Link: http://amigo.geneontology.org/amigo/term/GO:0051125
